Set: MP_INCREASED_IGM_LEVEL
Species: Mus musculus
Database: MSigDB 2026.2.Mm, Mammalian Phenotype Ontology
Description: greater than normal immunoglobulin class M level
Exact source: MP:0002494

Members (130):
Abcb1a, Aicda, Apoe, Ash1l, Atm, B2m, Bach2, Bank1, Bcl10, Bcl2l11, Bcl3, Birc3, Btk, C9orf72, Ccdc171, Ccr6, Cd209b, Cd22, Cd40, Cd69, Cd72, Cd79b, Cd81, Ciita, Cr2,
Cxcr4, Dkk3, Dlk1, Dok3, Ebf1, Efhd2, Fas, Fasl, Fcer2a, Fcgr2b, Fcmr, Fgl2, Flt3l, Foxp3, Ftx, Fyn, Gabpb2, Gadd45a, Gapt, Ggta1, Gimap1, Gmfg, Gnai2, H2-Ab1, Hrh1,
Ifih1, Ifit2, Igha, Ighm, Il13, Il2rb, Il6st, Inpp5d, Itgb2, Jak1, Klra8, Lama2, Lat, Lck, Lmbr1l, Lta, Ltb, Ly86, Lyn, Man2a1, Mavs, Metrnl, Mir150, Mlh1, Nedd4,
Nfatc1, Nfe2l2, Nfkb2, Nfkbie, Nhej1, Niban3, Nipal3, Npy1r, Nudcd3, Pdcd1, Pdcd1lg2, Pik3ap1, Pik3c2a, Pik3cd, Pkn1, Plcl2, Pld4, Pnp, Pou2af1, Pparg, Prkcd, Prkdc, Ptgs2, Ptpn22, Ptpn6,
Rac2, Rasgrp1, Rel, Relb, Rgs13, Rnf128, Ro60, Samsn1, Sharpin, Siglecg, Spi1, Spib, Sting1, Stk4, Syk, Tank, Tbx21, Tcirg1, Tlr8, Tnf, Tnfrsf21, Tnip1, Ung, Vav1, Vsir,
Was, Wipf1, Zc3h12a, Zc3h12c, Zfp318
